bed-3 (Zinc finger BED domain-containing protein 3)
Caenorhabditis elegans, TFLink, small- and large-scale evidence

Targets (5):
- chst-1 (Carbohydrate sulfotransferase chst-1)
- mrps-28 (Mitochondrial Ribosomal Protein, Small)
- sec-15 (Exocyst complex component 6)
- spcs-3 (Signal peptidase complex subunit 3)
- sre-23 (Serpentine Receptor, class E (Epsilon))
